Organism: Gallus gallus
Source: Gene Ontology annotations
Aspect: biological process
Evidence codes: IBA biological aspect of ancestor; IEA electronic annotation

Genes annotated directly: involved in, IBA (4):
ANAPC5, ANAPC7, CDC16, CDC23

Genes annotated directly: involved in, IEA (4):
PLK1 NSMCE2 CUL3 RB1

Further genes annotated to more specific terms (2):
- MAD2L1BP (MAD2L1 binding protein)
- SKA3 (spindle and kinetochore associated complex subunit 3)

GO term: positive regulation of mitotic metaphase/anaphase transition
Any process that activates or increases the frequency, rate or extent of the cell cycle process in which a cell progresses from metaphase to anaphase during mitosis, triggered by the activation of the anaphase promoting complex by Cdc20/Sleepy homolog which results in the degradation of Securin.
Identifier: GO:0045842
Synonyms: up regulation of mitotic metaphase/anaphase transition; up-regulation of mitotic metaphase/anaphase transition; upregulation of mitotic metaphase/anaphase transition
Parent terms: is a regulation of mitotic metaphase/anaphase transition; is a positive regulation of mitotic nuclear division; is a positive regulation of mitotic sister chromatid separation; is a positive regulation of mitotic cell cycle phase transition; is a positive regulation of metaphase/anaphase transition of cell cycle
Regulates: positively regulates metaphase/anaphase transition of mitotic cell cycle
Child terms with annotated genes: negative regulation of mitotic spindle assembly checkpoint signaling (2)
